microRNA set: AC002310.12
Species: Homo sapiens
Database: miEAA, NPInter precursor

microRNAs (2):
hsa-mir-107, hsa-mir-6838
